Organism: Drosophila melanogaster
Source: Alliance of Genome Resources disease annotations
Evidence codes: IEA electronic annotation

Associated genes (1):
- stan (starry night): implicated via orthology, IEA based on CELSR1 (Hsa)

Disease: yellow nail syndrome
A syndrome that is characterized by an accumulation of protein-rich fluid (lymph) in the soft layers of tissue under the skin resulting in pleural effusions, lymphedema (due to lymphatic hypoplasia) and yellow dystrophic nails hat lack a cuticle, grow slowly, and are loose or detached.
Identifier: DOID:0050468
Synonyms: lymphedema and yellow nails; YNS
Parent terms: is a pigmentation disease; is a syndrome; is a lymphedema; is a Malformed Nails
